Organism: Homo sapiens
Source: DISEASES (Jensen lab), experiments channel; confidence from 1 to 5

Genes annotated directly: confidence 1, TIGA (328):
ABHD16A, ABHD6, ACOX2, ACOXL, ACSL6, ADM5, AIF1, AIRE, ALOX15, ANXA6, AP1M2, APOM, ARAP1, ARHGAP4, ARL14, ATG16L1, ATP13A2, ATP9B, AVPR2, B3GNT2, BACH2, BAG6, BCL2L12, BNIP5, BOLL,
BRWD1, BUB1, C1orf122, C1QBP, C1QTNF2, C6orf47, CAMSAP2, CASP10, CASP8, CASTOR1, CCDC157, CCR2, CCR5, CCRL2, CD2, CD200R1, CD200R1L, CD226, CD5, CD83, CDHR5, CDK12, CDK2, CDK6, CDKN2D,
CELF2, CFAP410, CFLAR, CLIC1, CLNK, COMMD1, CPT1C, CRTC3, CSF2, CSNK2B, CUX2, CYLD, DAGLA, DCTN4, DDAH2, DEAF1, DGKA, DGKD, DGKQ, DHX33, DNAJC28, DNASE1L3, DNM2, DNMT3L, DOK6,
DRD4, DUSP22, DYRK3, EIF4H, ELN, EMSY, EOMES, EPHA10, EPS8L2, ERBB3, ETS1, ETV7, EXOC2, FADS1, FADS2, FADS3, FAM107A, FAM133B, FAM3D, FAM76B, FBXW2, FBXW8, FCGRT, FCRL1, FCRL2,
FCRL3, FCRL4, FEN1, FGFRL1, FLACC1, FLI1, FLNB, FNDC1, GAK, GATD3, GGT6, GINM1, GLS, GOT1, GPANK1, GPR25, GPX3, GRHL2, HADH, HECTD4, HLA-B, HORMAD2, HRAS, HRK, HTD2,
ICOS, ICOSLG, IDUA, IFNAR1, IFNGR2, IGSF3, IKZF1, IKZF4, IL10, IL10RB, IL19, IL20, IL3, IL5, ILF3, INAVA, INPP5B, INPP5D, IQGAP1, IRF1, IRF3, IRF4, IRF7, IRGM, JAZF1,
KATNA1, KCTD20, KCTD6, KIF21B, KPNA4, KRI1, L1CAM, LAT2, LBH, LEF1, LIF, LIMK1, LMNTD2, LRRC18, LRRC32, LRRC56, LST1, LTA, LTB, LTF, LY6G5B, LY6G5C, LY6G6C, LY6G6D, LY6G6F,
MANEAL, MAPK13, MAPK14, MAPKAPK2, MARS2, MPIG6B, MRPS28, MSH5, MTF1, MYBBP1A, MYRF, NAA10, NAB1, NCR3, NEMP2, NEUROD2, NFATC1, NFKBIL1, NKD1, NKX2-3, NOD2, NOSIP, NOTCH1, NUP88, NUTM2E,
OLFML3, OSM, OTUD3, P4HA2, PADI1, PADI2, PARK7, PDE2A, PDGFB, PELP1, PER3, PEX1, PFKL, PGA3, PGA4, PGA5, PGAP3, PHRF1, PLA2G2E, PLCL1, PLCL2, PMEL, PNMT, PNPLA1, PPIL4,
PPP1R1B, PRDX6, PRKCH, PRKCQ, PRMT1, PRR12, PRRC2A, PRRG2, PSMD3, PSMG1, PTPN11, PTTG1, PXK, PXT1, PYM1, QTRT1, RAB3IL1, RAB5B, RABEP1, RAD50, RASSF7, RBM48, RCN3, RFTN2, RNF182,
RNF186, RNF212, RNF215, RNFT2, RPAIN, RPH3A, RPL6, RPP14, RPS26, RRAS, RSL1D1, RSPH1, RTTN, SAG, SCAF1, SCT, SDHB, SF3A1, SFTPD, SHE, SKP1, SLAIN2, SLC22A5, SLC25A28, SLC26A1,
SLC26A8, SLC37A1, SLC44A2, SLU7, SMIM3, SMTNL2, SNN, SNX20, SPMIP7, SPNS2, STAG1, STARD10, STARD3, STRADB, SUOX, TBC1D10A, TCAP, TCF7, TDRD10, TEC, TESC, TFF1, TFF2, TMCO4, TMEM175,
TMEM258, TMEM50B, TMEM80, TMPRSS3, TNF, TNFRSF9, TNIP1, TPD52, TRAK2, TRPM2, TTC33, TXK, TXNDC11, UBASH3A, UBE2Q1, UPK2, UTS2, VDAC1, VPS37C, WDFY4, YPEL5, YRDC, ZBED8, ZC3H12D, ZC3H7A,
ZNF300, ZNF365, ZNF438

Genes annotated directly: confidence 2, TIGA (196):
BABAM1 CCDC194 SPMIP1 HLA-DRB5 IL2RA IL12RB2 ICAM4 REV1 DNLZ ATG5 GALT ABHD8 STAT1 PTPN22 ENTR1 SNAPC4 HLA-DRB1 MECP2 SLC35B2 MMEL1 POLR1C CDCA4 RBPJ CTLA4 REL
GSDMB PADI6 TMEM151B STAT4 ANKLE1 PPIL2 GSDMA PRXL2B TNFRSF14 AHNAK2 CDH22 INPP5E NR2F6 IRF5 TAB1 TAGAP ICAM3 HCFC1 RBM17 HLA-DQA2 AFF3 NCOA5 RASGRP1 FLNC PHF19
MACIR PADI3 RSBN1 PMPCA ATP6V1F SERBP1 PSMD5 PSMB9 SDF2L1 HLA-DRA PSMB8 OCEL1 DNMT1 PRDM1 RSPH3 GPSM1 TNPO3 RPP25L SLC29A1 C1orf141 DPP4 TNFSF4 CCL19 SPATA31F1 LRRC3C
MVB12A IRF8 RTKN2 BST2 ACTR2 UBE2L3 KCP ORMDL3 AARS2 CCL27 PAPOLG MRPL4 HES5 ZGLP1 USHBP1 ARPC5 SLC4A10 CLBA1 PADI4 NCF2 SPATS1 ICAM5 PPIP5K2 IL23R LONRF2
HSP90AB1 ZPBP2 RENBP BTNL2 TRAF1 DDX6 NFKBIE DDA1 GTPBP3 CDK5RAP2 MYMX IKZF3 TSBP1 ANKRD55 PANK4 SMIM20 CAPN11 FRAS1 HLA-DQB2 TYK2 COG6 SEH1L MRPL34 PDE4A PLCH2
YDJC BLK IL11RA RAD51B TNFAIP3 TAF3 SLC12A5 SMG7 FDX2 IRAK1 CD40 SYNGR1 PHTF1 NOTCH4 CEP43 PLD4 C5 HLA-DOB GPR31 IL15RA RAVER1 TAP1 RCC2 PHF24 PLVAP
SPRED2 DCTN3 RPL3 FAM167A TSLIG3B CD28 TAP2 ARID5B HIPK1 SEC16A DCLRE1B TCP10L2 CDC37 CCR6 PFKFB3 CCDC116 MEGF9 ICAM1 APOBEC4 HLA-DQA1 MAGI3 CXCR5 S1PR2 ANXA3 PTPN2
CCL21 ANO8 ARID3C DRC5 BCL9L PEX13 YPEL1 RIMBP3C RUNX1 TMEM187 CEP170B AP4B1 BCL2L15 PUS10 TTC34 SIGMAR1 RGL1 OPN1LW CARD9 GATA3 CCDC187

Further genes annotated to more specific terms (69):
- ABCB5 (ATP binding cassette subfamily B member 5)
- ACTA2 (actin alpha 2, smooth muscle)
- ACTN1 (actinin alpha 1)
- ADAD1 (adenosine deaminase domain containing 1)
- AHCYL1 (adenosylhomocysteinase like 1)
- AHI1 (Abelson helper integration site 1)
- AQP10 (aquaporin 10)
- ATP8B2 (ATPase phospholipid transporting 8B2)
- ATXN2 (ataxin 2)
- C1QTNF6 (C1q and TNF related 6)
- CCR1 (C-C motif chemokine receptor 1)
- CCR3 (C-C motif chemokine receptor 3)
- CD27 (CD27 molecule)
- CDC14C (cell division cycle 14C)
- CEP76 (centrosomal protein 76)
- COL11A2 (collagen type XI alpha 2 chain)
- COMMD9 (COMM domain containing 9)
- CSF1 (colony stimulating factor 1)
- CXCR4 (C-X-C motif chemokine receptor 4)
- ERAP1 (endoplasmic reticulum aminopeptidase 1)
- ERAP2 (endoplasmic reticulum aminopeptidase 2)
- FAS (Fas cell surface death receptor)
- FOXP1 (forkhead box P1)
- GTF2I (general transcription factor IIi)
- GTF2IRD1 (GTF2I repeat domain containing 1)
- GTF2IRD2 (GTF2I repeat domain containing 2)
- HAX1 (HCLS1 associated protein X-1)
- HIBCH (3-hydroxyisobutyryl-CoA hydrolase)
- HLA-C (major histocompatibility complex, class I, C)
- HLA-DOA (major histocompatibility complex, class II, DO alpha)
- HLA-DPA1 (major histocompatibility complex, class II, DP alpha 1)
- HLA-DPB1 (major histocompatibility complex, class II, DP beta 1)
- IL12A (interleukin 12A)
- IL2 (interleukin 2)
- IL21 (interleukin 21)
- IL2RB (interleukin 2 receptor subunit beta)
- IL6 (interleukin 6)
- IL6R (interleukin 6 receptor)
- INPP1 (inositol polyphosphate-1-phosphatase)
- KCTD17 (potassium channel tetramerization domain containing 17)
- LDLRAD3 (low density lipoprotein receptor class A domain containing 3)
- LIX1 (limb and CNS expressed 1)
- LNPEP (leucyl and cystinyl aminopeptidase)
- LTBR (lymphotoxin beta receptor)
- MFSD6 (major facilitator superfamily domain containing 6)
- NCF1 (neutrophil cytosolic factor 1)
- PHETA1 (PH domain containing endocytic trafficking adaptor 1)
- PLEKHG6 (pleckstrin homology and RhoGEF domain containing G6)
- PRR5L (proline rich 5 like)
- PSMG2 (proteasome assembly chaperone 2)
- RAC2 (Rac family small GTPase 2)
- RXRB (retinoid X receptor beta)
- SCNN1A (sodium channel epithelial 1 subunit alpha)
- SH2B3 (SH2B adaptor protein 3)
- SLC39A7 (solute carrier family 39 member 7)
- SP8 (Sp8 transcription factor)
- SSTR3 (somatostatin receptor 3)
- STAMBPL1 (STAM binding protein like 1)
- STEAP1B (STEAP family member 1B)
- TAPBPL (TAP binding protein like)
- TMEM191C (transmembrane protein 191C)
- TMPRSS6 (transmembrane serine protease 6)
- TNFRSF1A (TNF receptor superfamily member 1A)
- TNFSF11 (TNF superfamily member 11)
- TOMM7 (translocase of outer mitochondrial membrane 7)
- TRAF6 (TNF receptor associated factor 6)
- UBAP2L (ubiquitin associated protein 2 like)
- VAMP1 (vesicle associated membrane protein 1)
- ZFP36L1 (ZFP36 like 1 zinc finger CCCH-type)

Term: rheumatoid arthritis
An arthritis that is an autoimmune disease which attacks healthy cells and tissue located in joint.
Identifier: DOID:7148
Synonyms: atrophic arthritis; RA; rheumatic arthritis or polyarthritis
Parent terms: is a rheumatic disease; is a primary immunodeficiency disease; is a arthritis
Child terms with annotated genes: Sjogren's syndrome (41); adult-onset Still's disease (2); systemic juvenile rheumatoid arthritis (99)
